Organism: Caenorhabditis elegans
Source: Gene Ontology annotations
Aspect: biological process
Evidence codes: IMP mutant phenotype

Genes annotated directly (1):
- wrm-1 (Armadillo repeat-containing protein wrm-1): involved in, IMP PMID:12781695

Further genes annotated to more specific terms (32):
apr-1 ceh-20 ceh-34 ceh-51 drag-1 dsh-2 elt-7 end-1 end-3 eya-1 fozi-1 hlh-8 let-381 lin-59 lit-1 med-1 med-2 mig-14 mig-5 mom-1 mom-2 mom-4 mom-5 pal-1 pop-1
sem-2 skn-1 src-1 sys-1 tap-1 tbx-35 unc-62

GO term: cell fate commitment involved in formation of primary germ layer
The commitment of cells to specific cell fates of the endoderm, ectoderm, or mesoderm as a part of gastrulation.
Identifier: GO:0060795
Parent terms: is a cell fate commitment; part of formation of primary germ layer
Child terms with annotated genes: mesodermal cell fate commitment (14); endodermal cell fate commitment (19); ectodermal cell fate commitment (2)
